# Regulation of Apoptotic Process (GO:0042981)

Organism: Homo sapiens
Source: Enrichr library GO Biological Process 2026
Set type: genes annotated to a Gene Ontology biological process
Resource: http://www.geneontology.org/

Genes (722):
ABL1, ACER2, ACIN1, ACTB, ACTL6A, ACTN1, ACTN2, ACTN3, ACTN4, ACVR1C, ADAMTSL4, AGT, AHI1, AIFM1, AIFM2, AKT1, AKT1S1, AKT2, AKT3, ALK, ALPK2, ANG, ANGPT1, ANGPT4, ANGPTL4,
ANKLE2, ANKRD1, ANKRD13C, ANO6, ANP32A, ANP32B, ANP32E, ANXA1, ANXA4, ANXA5, APAF1, APBB1, APC, APEX1, API5, APIP, APP, AQP1, ARAF, AREL1, ARF4, ARHGAP10, ARHGDIA, ARHGEF7, ARL6IP1,
ARL6IP5, ARMC10, ASCL1, ASNS, ATAD3A, ATF4, ATF5, ATF6, ATG7, ATM, ATP13A2, AVEN, AVP, AXL, AZU1, BABAM2, BAD, BAG1, BAG3, BAG4, BAK1, BARD1, BAX, BCAR1, BCL10,
BCL2, BCL2A1, BCL2L1, BCL2L10, BCL2L11, BCL2L12, BCL2L2, BCL3, BCL6, BCLAF1, BECN1, BEX2, BEX3, BFAR, BID, BIK, BIN1, BIRC2, BIRC3, BIRC5, BIRC6, BIRC7, BLID, BMF, BMP2,
BMP4, BNIP1, BNIP2, BNIP3, BNIP3L, BOK, BRAF, BRD8, BRMS1, C1QBP, C3orf38, CAAP1, CALHM2, CALR, CAPN3, CARD14, CASP1, CASP2, CASP3, CASP6, CASP7, CASP8, CASP9, CAT, CBL,
CBX4, CCAR1, CCAR2, CCND2, CCNL1, CCNL2, CD27, CD28, CD38, CD3E, CD40LG, CD44, CD74, CDK1, CDK11A, CDK11B, CDK5, CDKN2A, CEACAM5, CERKL, CFL1, CFLAR, CIAPIN1, CIB1, CIDEB,
CITED1, CITED2, CLEC5A, CLIP3, CLN3, CLU, COMP, COPS5, CRADD, CREB1, CREB3, CRIPTO, CRYAA, CRYAB, CSRNP3, CTLA4, CTNNB1, CTNNBL1, CTSB, CTSD, CUL1, CUL4A, CUL4B, CX3CL1, CXCL10,
CYP1B1, DAB2, DAB2IP, DAD1, DAPK1, DAPK2, DAPK3, DAXX, DCAF10, DCUN1D3, DDAH2, DDB1, DDRGK1, DDX20, DDX3X, DDX42, DHRS2, DIABLO, DKK1, DKKL1, DMAP1, DNAJA1, DNAJA3, DNAJC3, DNM2,
DSG2, DSTYK, DUSP6, DYNAP, E2F1, EBI3, ECT2, EEF1E1, EGFR, EGLN1, EGLN2, EGLN3, EGR1, EGR3, EMILIN2, EP400, EPC1, EPC2, ERBB2, ERBB3, ERBB4, ERCC3, ERCC5, ERFE, ETS1,
EVI2B, F2R, FADD, FAF1, FAIM2, FAM162A, FANK1, FAS, FASLG, FATE1, FBXL18, FBXL7, FBXO10, FBXO11, FCMR, FFAR4, FHL2, FIGNL1, FKBP8, FLCN, FLNA, FLT3, FLT4, FMN2, FOXA1,
FOXE3, FOXL2, FOXO1, FOXO3, FRZB, FSTL1, FXN, FZD9, GADD45A, GADD45B, GADD45G, GAS1, GAS6, GATA1, GATA6, GCLC, GDNF, GHRL, GLO1, GLS2, GMEB1, GOLPH3, GPER1, GPLD1, GRAMD4,
GREM1, GRID2, GRK5, GRM4, GSK3B, GSTP1, GZMA, HAX1, HCK, HDAC1, HDAC2, HDAC3, HGF, HIGD1A, HIGD2A, HIP1, HIP1R, HIPK3, HMGA2, HMGB1, HMGN5, HNRNPK, HOXA5, HPN, HRG,
HRK, HS1BP3, HSP90AA1, HSP90B1, HSPA1A, HSPA1B, HSPA5, HSPA9, HSPB1, HSPB2, HSPB6, HSPD1, HTR2B, HTRA1, HTRA2, HTRA4, HTT, HYPK, IAPP, IER3, IER3IP1, IFI6, IFIT2, IFIT3, IFT57,
IGF1, IGF1R, IGFBP3, IKZF3, IL10, IL15, IL15RA, IL2, IL27, IL27RA, IL2RB, IL2RG, IL31RA, IL4, IL6, IL6ST, IL7, IL7R, ING3, ING4, ING5, IP6K2, IRF3, IRF5, ITCH,
ITGA6, ITGB1, JAK2, JAK3, JMY, KAT5, KCNMA1, KHDC3L, KHDRBS1, KIF14, KLF11, KLHL20, KNG1, KRT18, LACRT, LAMTOR5, LATS1, LATS2, LCMT1, LEF1, LGALS1, LGALS2, LILRB1, LRP2, LRP8,
LTF, LTK, MADD, MAGEA4, MAGED1, MALT1, MAP3K10, MAP3K20, MAP3K5, MAP4K4, MAPK8, MAPK8IP3, MAPKAP1, MBTD1, MCL1, MDM2, MEAF6, MED1, MEF2C, MELK, MGMT, MIEN1, MIF, MLLT11, MLST8,
MMP9, MNDA, MOAP1, MORF4L1, MORF4L2, MPO, MRE11, MRGBP, MTCH1, MTCH2, MTDH, MTOR, MYC, MYDGF, MYO18A, NAA35, NAA38, NAE1, NAIP, NCKAP1L, NET1, NEURL1, NEUROD1, NF1, NF2,
NFKB1, NIBAN2, NKX2-5, NKX2-6, NLRC4, NLRP2B, NME1, NME2, NOL3, NOP53, NOTCH2, NPM1, NR1H4, NSMF, NTF3, NTRK1, NTSR1, NUAK2, NUGGC, NUP62, NUPR1, OLFM1, OMA1, OPA1, OPN3,
OSR1, PA2G4, PAGE4, PAK2, PANO1, PARK7, PAWR, PAX2, PAX7, PAX8, PCSK9, PDCD10, PDCD5, PDCD6, PDPN, PHB1, PHB2, PHIP, PHLDA1, PHLDA3, PHLPP1, PIDD1, PIK3R1, PIM1, PIM2,
PIM3, PINK1, PIP5KL1, PKHD1, PLAUR, PLEKHN1, PLK1, PLK2, PLK3, PLK5, PLSCR3, PMAIP1, PNMA1, PNMA2, PNMA3, PNMA5, PNN, POU3F3, POU4F1, PPIA, PPID, PPIF, PPT1, PRAME, PRAP1,
PRDM9, PRDX2, PRDX3, PRDX5, PRELID1, PRKAA1, PRKAA2, PRKCI, PRKCZ, PRKDC, PRLR, PRMT1, PROC, PROK2, PRR5, PRR7, PSEN1, PSMD10, PTK2, PTK2B, PTMA, PTMS, PTPA, PYCARD, QRICH1,
RACK1, RAF1, RARG, RASA1, RASSF2, RBM25, RBM5, RBX1, RELA, RHBDD1, RHOB, RICTOR, RIPK1, RIPK3, RNF122, RNF144B, RNF157, RNPS1, RPS3, RPS3A, RPS6, RPS6KA1, RPS6KA2, RPS6KA3, RPS6KB1,
RRP1B, RSL1D1, RTKN, RTN4, RUVBL1, RUVBL2, RYBP, SAP18, SAV1, SCIN, SCRIB, SCX, SEMA4D, SEPTIN4, SERPINB2, SERPINB9, SFRP1, SFRP2, SFRP4, SH3RF1, SH3RF2, SH3RF3, SHC1, SHH, SIAH1,
SIAH2, SIGMAR1, SIRT1, SIX4, SKP1, SKP2, SLC27A4, SLIT2, SLK, SMAD5, SMAD6, SMG9, SMPD1, SNCA, SND1, SOCS2, SOCS3, SOD1, SON, SOX4, SOX8, SOX9, SPDEF, SPHK1, SPHK2,
SPRY2, SPTLC1, SQSTM1, SRC, STAT1, STIL, STK17A, STK17B, STK26, STK3, STK4, STPG1, SUPV3L1, TAF6, TAF9, TAF9B, TARDBP, TAX1BP1, TBX3, TCTN3, TEK, TENT5B, TFAP2A, TFAP2B, TFAP4,
TFPT, TFRC, TGFB3, TGM2, THBS1, TJP1, TMBIM4, TMBIM6, TMC8, TMEM14A, TMEM196, TMIGD1, TNF, TNFAIP8, TNFRSF10A, TNFRSF10B, TNFRSF12A, TNFRSF18, TNFRSF25, TNFRSF6B, TNFRSF8, TNFSF10, TNFSF14, TNFSF18, TNFSF9,
TOMM70, TOP2A, TOPORS, TOX3, TP53, TP63, TP73, TPT1, TRADD, TRAF2, TRIAP1, TRIM2, TRIM24, TRIM35, TRRAP, TSC22D1, TSLP, TXNDC5, UBB, UBD, UBE2Z, UFM1, UNC13B, USP17L1, USP17L10,
USP17L11, USP17L12, USP17L13, USP17L15, USP17L17, USP17L18, USP17L19, USP17L2, USP17L20, USP17L21, USP17L22, USP17L24, USP17L3, USP17L4, USP17L5, USP17L7, USP17L8, USP27X, USP36, USP40, USP42, UTP11, VCP, VDAC1, VEGFA,
VEGFB, VHL, VPS72, VTCN1, WFS1, WNK3, WNT1, WNT10B, WNT5A, WT1, XBP1, XIAP, YEATS4, YME1L1, YWHAZ, ZBP1, ZBTB7A, ZFAND6, ZNF16, ZNF268, ZNF622, ZNF830
